Enterococcus gallinarum EG2: curated Gene Ontology annotations
Source: UniProt-GOA
Evidence codes: IDA direct assay; ISS sequence or structural similarity

magnesium ion binding (molecular function, GO:0000287)
- EGBG_02030 (D-galactonate dehydratase family member EGBG_02030): enables, ISS
- EGBG_01401 (D-galactonate dehydratase family member EGBG_01401): enables, IDA PMID:24697546
